# immunodeficiency 62

Organism: Drosophila melanogaster
Source: Alliance of Genome Resources disease annotations
Evidence codes: IEA electronic annotation

A B cell deficiency characterized by onset late in the first decade of life of recurrent upper and lower respiratory infections, impaired antibody response to vaccination, low levels of circulating memory B cells, and almost undetectable antibodies that has material basis in homozygous or compound heterozygous mutation in the ARHGEF1 gene on chromosome 19q13.2.

Associated genes (1):
- RhoGEF2 (Rho guanine nucleotide exchange factor 2): implicated via orthology, IEA based on ARHGEF1 (Hsa)

Identifier: DOID:0111991
Synonyms: ARHGEF1-RELATED CONDITION; IMD62
Parent terms: is a autosomal recessive disease; is a B cell deficiency
